methyltransferase cap1 activity
Dictyostelium discoideum, Gene Ontology annotations

Catalysis of the reaction: a 5'-end (N(7)-methyl 5'-triphosphoguanosine)-ribonucleoside in mRNA or snRNA + S-adenosyl-L-methionine = a 5'-end (N(7)-methyl 5'-triphosphoguanosine)-(2'-O-methyl-ribonucleoside) in mRNA or snRNA + S-adenosyl-L-homocysteine + H+. This activity catalyzes the methylation of the ribose on the first transcribed nucleotide of mRNAs and snRNAs.

Identifier: GO:0004483
Parent terms: is a O-methyltransferase activity; is a RNA methyltransferase activity
Aspect: molecular function
Evidence codes: IBA biological aspect of ancestor; IEA electronic annotation; ISS sequence or structural similarity

Genes annotated directly (1):
- DDB_G0279593 (D111/G-patch domain-containing protein): enables, IEA; ISS; IBA
